GO term: hepatocyte proliferation
Species: Macaca mulatta
Database: Gene Ontology annotations
Description: The multiplication or reproduction of hepatocytes, resulting in the expansion of a cell population. Hepatocytes form the main structural component of the liver. They are specialized epithelial cells that are organized into interconnected plates called lobules.
Identifier: GO:0072574
Parent terms: is a epithelial cell proliferation
Aspect: biological process
Evidence codes: IEA electronic annotation; ISS sequence or structural similarity

Genes annotated directly (4):
- CEBPB (CCAAT enhancer binding protein beta): involved in, IEA
- FGL1 (fibrinogen like 1): involved in, IEA
- IL6 (interleukin 6): involved in, ISS
- TGFA (transforming growth factor alpha): involved in, IEA
